Organism: Xenopus laevis
Source: Alliance of Genome Resources disease annotations
Evidence codes: IEA electronic annotation

Associated genes (2):
- mcidas.L (multiciliate differentiation and DNA synthesis associated cell cycle protein L homeolog): implicated via orthology, IEA based on MCIDAS (Hsa)
- mcidas.S (multiciliate differentiation and DNA synthesis associated cell cycle protein S homeolog): implicated via orthology, IEA based on MCIDAS (Hsa)

Disease: primary ciliary dyskinesia 42
A primary ciliary dyskinesia characterized by severe reduction or absence of multiple motile cilia in respiratory epithelia, onset of respiratory insufficiency soon after birth, recurrent upper and lower respiratory infections, and absence of laterality defects that has material basis in homozygous or compound heterozygous mutation in the MCIDAS gene on chromosome 5q11.2.
Identifier: DOID:0111855
Synonyms: CILD42; MCIDAS-RELATED CONDITION; primary ciliary dyskinesia 42 without situs inversus
Parent terms: is a autosomal recessive disease; is a primary ciliary dyskinesia
